GO term: negative regulation of hydrogen peroxide biosynthetic process
Species: Arabidopsis thaliana
Database: Gene Ontology annotations
Description: Any process that decreases the rate, frequency or extent of hydrogen peroxide biosynthesis. The chemical reactions and pathways resulting in the formation of hydrogen peroxide (H2O2), a potentially harmful byproduct of aerobic cellular respiration which can cause damage to DNA.
Identifier: GO:0010730
Synonyms: negative regulation of hydrogen peroxide biosynthesis
Parent terms: is a negative regulation of hydrogen peroxide metabolic process; is a regulation of hydrogen peroxide biosynthetic process; is a negative regulation of reactive oxygen species biosynthetic process
Regulates: negatively regulates hydrogen peroxide biosynthetic process
Aspect: biological process
Evidence codes: IBA biological aspect of ancestor; IDA direct assay

Genes annotated directly (1):
- AT1G54410 (dehydrin family protein): acts upstream of or within, IDA PMID:23382551 | involved in, IBA
